MOG
Homo sapiens, Harmonizome dataset Pathway Commons Protein-Protein Interactions

myelin oligodendrocyte glycoprotein. The product of this gene is a membrane protein expressed on the oligodendrocyte cell surface and the outermost surface of myelin sheaths. Due to this localization, it is a primary target antigen involved in immune-mediated demyelination. This protein may be involved in completion and maintenance of the myelin sheath and in cell-cell communication. Alternatively spliced transcript variants encoding different isoforms have been identified. [provided by RefSeq, Jul 2008] (NCBI Entrez Gene Database, 4340)

Link: http://www.ncbi.nlm.nih.gov/gene/4340
Set type: interacting protein
Association: protein-protein associations from low-throughput or high-throughput protein-protein interaction data
Measurement: association by data aggregation

Genes (20):
BAG5 DNAJB1 DSG1 FLNC FXR2 GALK1 GLA GPHN HRNR KRT31 KRT33B KRT36 KRT8 KRT85 MYCBP NMD3 NPEPPS OAT OTUD4 TUBA1A
